autophagosome
Arabidopsis thaliana, Gene Ontology annotations

A double-membrane-bounded compartment that engulfs endogenous cellular material as well as invading microorganisms to target them to the lytic vacuole/lysosome for degradation as part of macroautophagy.

Identifier: GO:0005776
Synonyms: autophagic vacuole
Parent terms: is a vacuole
Child terms with annotated genes: autophagosome membrane (16)
Aspect: cellular component
Evidence codes: IBA biological aspect of ancestor; IDA direct assay; IEA electronic annotation; IMP mutant phenotype; IPI physical interaction

Genes annotated directly (32):
- APG8A (Ubiquitin-like superfamily protein): located in, IDA PMID:15494556; IDA PMID:16040659; IPI with AT1G17780 PMID:29313416; IEA
- AT3G61960 (Protein kinase superfamily protein): is active in, IBA | located in, IDA PMID:21984698; IEA
- ATG8G (Ubiquitin-like superfamily protein): located in, IDA PMID:15494556; IEA
- AT2G45260 (myosin-4 protein (DUF641)): located in, IDA PMID:32170020
- ATG8F (Ubiquitin-like superfamily protein): located in, IDA PMID:15494556; IEA
- ATG8H (Ubiquitin-like superfamily protein): located in, IDA PMID:15494556; IEA
- APG8H (Ubiquitin-like superfamily protein): located in, IDA PMID:15494556; IEA
- AT3G18770 (Autophagy-related protein 13): is active in, IBA | located in, IEA
- AT3G14910 (Rab3 GTPase-activating protein non-catalytic subunit): is active in, IBA
- AT1G03290 (ELKS/Rab6-interacting/CAST family protein): located in, IDA PMID:41330383
- APG5 (autophagy protein Apg5 family): is active in, IBA
- AT3G43230 (RING/FYVE/PHD-type zinc finger family protein): located in, IDA PMID:36260289
- ATG13 (Autophagy-related protein 13): is active in, IBA | located in, IDA PMID:21984698; IEA
- AT3G56740 (Ubiquitin-associated (UBA) protein): located in, IDA PMID:29313416; IEA
- APG9 (autophagy 9 (APG9)): is active in, IBA
- AT1G17780 (uncharacterized protein): located in, IPI with APG8A PMID:29313416
- AT1G10180 (LOW protein: exocyst complex component-like protein): located in, IDA PMID:37580356
- AT4G34660 (SH3 domain-containing protein): located in, IDA PMID:35786359
- ATG8E (AUTOPHAGY 8E): located in, IDA PMID:15494556; IDA PMID:15860017; IEA
- AT5G52330 (TRAF-like superfamily protein): colocalizes with, IBA
- ATG8C (Ubiquitin-like superfamily protein): located in, IDA PMID:15494556; IEA
- AT1G49180 (protein kinase family protein): is active in, IBA | located in, IEA
- AT5G43560 (TRAF-like superfamily protein): colocalizes with, IDA PMID:28351989; IBA
- NBR1 (ubiquitin-associated (UBA)/TS-N domain-containing protein / octicosapeptide/Phox/Bemp1 (PB1) domain-containing protein): is active in, IBA | located in, IDA PMID:32759269
- ATG8B (Ubiquitin-like superfamily protein): located in, IDA PMID:15494556; IEA
- AT4G02880 (ELKS/Rab6-interacting/CAST family protein): located in, IDA PMID:41330383
- ATG8D (Ubiquitin-like superfamily protein): located in, IDA PMID:15494556; IEA
- AT4G30790 (autophagy-like protein): located in, IMP PMID:24563201; IEA
- AT2G41160 (Ubiquitin-associated (UBA) protein): located in, IDA PMID:29313416; IEA
- AT1G04300 (TRAF-like superfamily protein): colocalizes with, IDA PMID:28351989; IBA
- VAP27-1 (vesicle associated protein): located in, IDA PMID:37580356
- VAMP724 (vesicle-associated membrane protein 724): colocalizes with, IPI with VAMP726 PMID:36130166

Genes annotated directly: located in, IEA (8):
- AT2G37840 (Protein kinase superfamily protein)
- AT2G41980 (Protein with RING/U-box and TRAF-like domain)
- AT3G53930 (Protein kinase superfamily protein)
- AT3G61790 (Protein with RING/U-box and TRAF-like domain)
- AT4G27880 (Protein with RING/U-box and TRAF-like domain)
- AT4G29850 (transmembrane protein (DUF872))
- AT5G66930 (meiotically up-regulated protein)
- SINAT2 (uncharacterized protein)

Further genes annotated to more specific terms (6):
APG12B ARAC9 ATG12A ATYKT62 CAT8 YKT61
